# negative regulation of calcineurin-NFAT signaling cascade

Organism: Homo sapiens
Source: Harmonizome dataset GO Biological Process Annotations 2023
Set type: biological process
Association: gene-biological process associations from curated gene annotations
Measurement: association by literature curation

Any process that stops, prevents, or reduces the frequency, rate or extent of the calcineurin-NFAT signaling cascade. (Gene Ontology, GO_0070885)

Genes (12):
HOMER2, CHP1, PRNP, GSK3B, MYOZ2, HOMER3, ACTN3, RCAN1, MYOZ1, DYRK2, FHL2, ATP2B4

Link: http://amigo.geneontology.org/amigo/term/GO_0070885
